Organism: Homo sapiens
Source: Enrichr library Rare Diseases AutoRIF Gene Lists
Set type: genes associated with a disease
Resource: https://amp.pharm.mssm.edu/geneshot/

Genes (116):
A2M, ABO, ADA, AFP, AGA, AHR, AICDA, ALB, APCS, APOE, ARC, ATM, BCR, BOLL, BTK, C1GALT1, C2, C3, C4A, C4B, C5, C6, C7, C9, CASP1,
CCL19, CD14, CD19, CD2, CD27, CD28, CD38, CD4, CD40, CD40LG, CD5, CD79A, CD86, CEACAM5, CHD7, CRP, CTLA4, CXCL10, CXCR4, CYBB, DNMT3B, DR1, E2F1, EGF, FOXP3,
GAL, GALT, GAN, GP2, GPI, HBA1, HLA-A, HLA-B, HLA-DQA1, HLA-DQB1, HLA-DRB1, HP, HPRT1, IDS, IL10, IL13, IL17A, IL17C, IL18, IL2, IL21, IL6, KIT, MAL, MBL2,
MBP, MECP2, MLN, MSH2, MUC2, MVK, MYD88, NLRP3, NODAL, NOS2, NPS, NTS, OMP, PDC, PDCD1, PIGA, PIGR, PIK3CD, PIP, POMC, POU2AF1, PTER, PTGS2, RAG1, RAG2,
SERPING1, SRC, SRI, STAT3, STH, TG, TGFB1, TLR2, TLR4, TLR9, TNF, TNFRSF13B, TNFSF13, TNFSF13B, TPO, UNG

Set: Immunoglobulin A deficiency 2
